Organism: Homo sapiens
Source: Harmonizome dataset HMDB Metabolites of Enzymes
Set type: metabolite
Association: protein-metabolite associations by manual literature curation
Measurement: association by literature curation

Genes (34):
APOA1, APOA4, APOA5, APOB, APOC3, APOE, CD36, CEL, CES1, CETP, CPT1A, CPT1B, CPT2, DGAT1, DGAT2, LIPA, LIPC, LIPE, LIPF, LIPG, LPL, MGLL, MOGAT1, MOGAT2, MOGAT3,
MTTP, P4HB, PLB1, PNLIP, PNLIPRP1, PNLIPRP2, PNPLA3, PNPLA4, SLC27A1

Gene set: TG(20:2n6/22:6(4Z,7Z,10Z,13Z,16Z,19Z)/22:2(13Z,16Z))
Link: http://www.hmdb.ca/metabolites/HMDB53631
